GO term: neuroligin clustering involved in postsynaptic membrane assembly
Species: Sus scrofa
Database: Gene Ontology annotations
Description: The receptor clustering process involved in assembly of the postsynaptic membrane in which neuroligins are localized to distinct domains in the cell membrane. Neuroligins are neuronal cell surface proteins on the postsynaptic membrane that mediate synapse formation between neurons.
Identifier: GO:0097118
Synonyms: postsynaptic neuroligin clustering
Parent terms: is a receptor clustering; part of postsynaptic membrane assembly
Aspect: biological process
Evidence codes: IEA electronic annotation

Genes annotated directly (1):
- CDH2 (cadherin 2): involved in, IEA
